# positive regulation of L-proline import across plasma membrane

Organism: Homo sapiens
Source: Gene Ontology annotations
Aspect: biological process
Evidence codes: IGI genetic interaction

Any process that activates or increases the frequency, rate or extent of L-proline import across plasma membrane.

Genes annotated directly (2):
- ACE2 (angiotensin converting enzyme 2): involved in, IGI with SLC6A20 (has input SLC6A20) PMID:25534429
- CLTRN (collectrin, amino acid transport regulator): involved in, IGI with SLC6A20 (has input SLC6A20) PMID:25534429

Identifier: GO:1905737
Parent terms: is a positive regulation of proline import across plasma membrane; is a regulation of L-proline import across plasma membrane
Regulates: positively regulates L-proline import across plasma membrane
